Relations of Homo sapiens MED25 in curated interaction databases, through Pathway Commons

MED25 interacts with ABL1 (IntAct) [PMID 19290556]; ACAD8 (HPRD) [PMID 10235267]; ATP5PO (BIND) [PMID 15989967]; BAGE3 (BIND) [PMID 15989967]; BRD4 (BioGRID) [PMID 30554943, 32416067]; BRWD1 (BIND) [PMID 15989967]; CCNC (IntAct/BioGRID) [PMID 28514442, 33961781, 35271311]; CCNH (IntAct) [PMID 33707221]; CDK11B (HPRD) [PMID 15175163]; CDK19 (IntAct/BioGRID) [PMID 32707033, 33961781]; CDK7 (IntAct) [PMID 33707221]; CDK8 (IntAct/DIP/BioGRID/HPRD) [PMID 14657022, 14983011, 15175163, 20098423, 25792360, 26186194 and 4 more]; CFAP298 (BIND) [PMID 15989967]; CREBBP (BioGRID/HPRD) [PMID 17641689]; CRYZL1 (BIND) [PMID 15989967]; CTDP1 (BioGRID) [PMID 16239144]; CYSRT1 (IntAct/BioGRID) [PMID 32296183]; DNAJC28 (BIND) [PMID 15989967]; DSCAM (BIND) [PMID 15989967]; EPAS1 (BioGRID) [PMID 23275444]; ERCC2 (IntAct) [PMID 33707221]; ERCC3 (IntAct) [PMID 33707221]; ESR1 (IntAct/BioGRID) [PMID 17641689, 24960263, 31527615]; ESR2 (BioGRID) [PMID 29509190]; ESRP1 (IntAct/BioGRID) [PMID 32296183].
MED25 interacts with EVA1C (BIND) [PMID 15989967]; EYA2 (IntAct/BioGRID) [PMID 32296183]; FAM168B (IntAct/BioGRID) [PMID 32296183]; FEZ1 (IntAct/BioGRID) [PMID 28514442, 33961781]; GART (BIND) [PMID 15989967]; GET1 (BIND) [PMID 15989967]; GTF2A1 (IntAct) [PMID 33707221]; GTF2A2 (IntAct) [PMID 33707221]; GTF2B (IntAct) [PMID 33707221]; GTF2E1 (IntAct) [PMID 33707221]; GTF2E2 (IntAct) [PMID 33707221]; GTF2F1 (IntAct) [PMID 33707221]; GTF2F2 (IntAct) [PMID 33707221]; GTF2H1 (IntAct) [PMID 33707221]; GTF2H2 (IntAct) [PMID 33707221]; GTF2H3 (IntAct) [PMID 33707221]; GTF2H4 (IntAct) [PMID 33707221]; GTF2H5 (IntAct) [PMID 33707221]; H1-0 (BioGRID) [PMID 35271311]; H2AC14 (BioGRID) [PMID 35271311]; H2BC21 (BioGRID) [PMID 35271311]; HCFC1 (HPRD) [PMID 14983011]; HGS (IntAct/BioGRID) [PMID 32296183]; HMGN1 (BIND) [PMID 15989967]; IFNAR1 (BIND) [PMID 15989967].
MED25 interacts with IFNGR2 (BIND) [PMID 15989967]; IL10RB (BIND) [PMID 15989967]; ITSN1 (BIND) [PMID 15989967]; KCNJ15 (BIND) [PMID 15989967]; KLHL12 (IntAct/BioGRID) [PMID 32296183]; KRTAP6-1 (IntAct/BioGRID) [PMID 32296183]; KRTAP6-3 (BIND/BioGRID) [PMID 15989967, 32296183]; LASP1 (IntAct/BioGRID) [PMID 32296183]; LCA5L (BIND) [PMID 15989967]; LCK (IntAct) [PMID 19290556]; LINC00479 (BIND) [PMID 15989967]; MED1 (IntAct/DIP/BioGRID/HPRD) [PMID 10235267, 14657022, 14983011, 15175163, 15989967, 17641689 and 6 more]; MED10 (IntAct/BioGRID) [PMID 14576168, 15175163, 15989967, 24882805, 33707221, 33961781 and 1 more]; MED11 (IntAct/BioGRID/HPRD) [PMID 15175163, 24882805, 33707221, 35271311]; MED12 (IntAct/DIP/BioGRID/HPRD) [PMID 10235267, 14657022, 15175163, 20098423, 20133760, 26496610 and 1 more]; MED13 (DIP/BioGRID/HPRD) [PMID 10235267, 14657022, 15175163, 20098423, 29568061]; MED14 (IntAct/DIP/BioGRID/HPRD) [PMID 10235267, 14657022, 15175163, 20098423, 24882805, 25792360 and 2 more]; MED15 (IntAct/DIP/BioGRID/HPRD) [PMID 10235267, 14657022, 14983011, 15175163, 20098423, 24882805 and 1 more]; MED16 (IntAct/DIP/BioGRID/HPRD) [PMID 14657022, 15175163, 20098423, 24882805, 25792360, 33707221 and 1 more]; MED17 (IntAct/DIP/BioGRID/HPRD) [PMID 14657022, 15175163, 20098423, 24882805, 33707221, 33961781]; MED18 (IntAct/BioGRID/HPRD) [PMID 15175163, 24882805, 28514442, 33707221, 33961781]; MED19 (IntAct/BioGRID/HPRD) [PMID 14576168, 15175163, 21729782, 23563140, 24882805, 26186194 and 4 more]; MED20 (IntAct/BioGRID/HPRD) [PMID 15175163, 24882805, 33707221, 33961781]; MED21 (IntAct/BioGRID/HPRD) [PMID 15175163, 24882805, 28514442, 33707221, 33961781, 35271311]; MED22 (IntAct/BioGRID/HPRD) [PMID 15175163, 24882805, 33707221, 33961781].
MED25 interacts with MED23 (IntAct/DIP/BioGRID/HPRD) [PMID 10235267, 14657022, 15175163, 20098423, 24882805, 25281560 and 4 more]; MED24 (IntAct/DIP/BioGRID/HPRD) [PMID 15175163, 20098423, 24882805, 25792360, 26344197, 33707221 and 2 more]; MED26 (IntAct/DIP/BioGRID/HPRD) [PMID 14657022, 15175163, 20098423, 21729782, 24882805]; MED27 (IntAct/BioGRID) [PMID 24882805, 33707221, 35271311]; MED28 (IntAct/BioGRID/HPRD) [PMID 15175163, 20133760, 24882805, 33707221, 33961781, 35271311]; MED29 (IntAct/BioGRID/HPRD) [PMID 15175163, 24882805, 33707221, 33961781, 35271311]; MED30 (IntAct/BioGRID/HPRD) [PMID 15175163, 24882805, 33707221, 35271311]; MED31 (IntAct/BioGRID/HPRD) [PMID 15175163, 24882805, 33707221, 35271311]; MED4 (IntAct/BioGRID/HPRD) [PMID 15175163, 24882805, 25281560, 33707221, 33961781, 35271311]; MED6 (IntAct/BioGRID/HPRD) [PMID 10235267, 14657022, 14983011, 15175163, 17641689, 24882805 and 2 more]; MED7 (IntAct/BioGRID/HPRD) [PMID 14657022, 15175163, 24882805, 33707221, 33961781]; MED8 (IntAct/HPRD) [PMID 10235267, 14638676, 15175163, 24882805, 33707221]; MED9 (IntAct/BioGRID/HPRD) [PMID 14638676, 15175163, 24882805, 33707221, 35271311]; MICU1 (HPRD) [PMID 10235267]; MIS18A (BIND) [PMID 15989967]; MNAT1 (IntAct) [PMID 33707221]; NCAM2 (BIND) [PMID 15989967]; NCKIPSD (IntAct/BioGRID) [PMID 32296183]; NOTCH1 (IntAct/BioGRID) [PMID 23022380]; NPM1 (BioGRID) [PMID 17641689]; NR3C1 (IntAct/BioGRID) [PMID 17641689]; NRIP1 (BIND) [PMID 15989967]; ODAM (IntAct/BioGRID) [PMID 32296183]; OXER1 (IntAct/BioGRID) [PMID 32296183]; PAXBP1 (BIND) [PMID 15989967].
MED25 interacts with PEF1 (IntAct/BioGRID) [PMID 32296183]; PLEKHB2 (IntAct/BioGRID) [PMID 32296183]; PML (BioGRID) [PMID 17641689]; POLR2A (IntAct/BioGRID) [PMID 33707221, 35271311]; POLR2B (IntAct) [PMID 33707221]; POLR2C (IntAct) [PMID 33707221]; POLR2D (IntAct) [PMID 33707221]; POLR2E (IntAct) [PMID 33707221]; POLR2F (IntAct/BioGRID) [PMID 26496610, 33707221]; POLR2G (IntAct) [PMID 33707221]; POLR2H (IntAct) [PMID 33707221]; POLR2I (IntAct) [PMID 33707221]; POLR2J (IntAct) [PMID 33707221]; POLR2K (IntAct) [PMID 33707221]; POLR2L (IntAct) [PMID 33707221]; PRDX1 (BioGRID) [PMID 35271311]; PSMC3IP (BioGRID) [PMID 35271311]; PSMG1 (BIND) [PMID 15989967]; PTGES3 (BioGRID) [PMID 33961781]; QKI (BioGRID) [PMID 20133760]; RARA (IntAct/BioGRID/HPRD) [PMID 17641689]; RORB (IntAct/BioGRID) [PMID 32296183]; RUSC1 (IntAct/BioGRID) [PMID 32296183]; RXRA (IntAct/BioGRID/HPRD) [PMID 17641689]; SERTAD3 (IntAct/BioGRID) [PMID 32296183].
MED25 interacts with SLC37A1 (BIND) [PMID 15989967]; SMAD1 (BioGRID) [PMID 27703004]; SMAD2 (BioGRID) [PMID 27703004]; SOD1 (BIND) [PMID 15989967]; SREBF1 (BioGRID) [PMID 11834832, 16799563]; STAT5B (IntAct/BioGRID) [PMID 32296183]; STN1 (BioGRID) [PMID 20133760]; SYAP1 (BioGRID) [PMID 35271311]; SYNJ1 (BIND) [PMID 15989967]; TACC2 (HPRD) [PMID 15175163]; TADA2A (BioGRID) [PMID 20508642]; TBP (IntAct) [PMID 33707221]; TFF1 (BIND) [PMID 15989967]; TFG (IntAct/BioGRID) [PMID 32296183]; THRA (BioGRID) [PMID 17641689]; THRB (IntAct) [PMID 17641689]; TLE5 (IntAct/BioGRID) [PMID 32296183]; TMEM50B (BIND) [PMID 15989967]; TOP2A (BioGRID) [PMID 35271311]; TP53BP1 (IntAct/BioGRID) [PMID 29656893]; TRIP4 (BioGRID) [PMID 20133760]; TRRAP (BioGRID) [PMID 18418385]; URB1 (BIND) [PMID 15989967]; URB1-AS1 (BIND) [PMID 15989967]; USP54 (IntAct/BioGRID) [PMID 32296183].
MED25 interacts with WWOX (IntAct/BioGRID) [PMID 32296183]; WWP2 (IntAct/BioGRID) [PMID 32296183]; ZC3H13 (BioGRID) [PMID 20133760].
MED25 is in a complex with ACAD8 (CORUM) [PMID 10235267]; CCNC (CORUM) [PMID 11834832, 15175163]; CDK19 (CORUM) [PMID 15175163]; CDK8 (CORUM) [PMID 11834832, 14657022, 15175163]; MED1 (IntAct/CORUM) [PMID 10235267, 11834832, 14576168, 14638676, 14657022, 14681455 and 2 more]; MED10 (IntAct/CORUM) [PMID 14576168, 14681455, 15175163, 35725906]; MED11 (IntAct/CORUM) [PMID 14576168, 14638676, 14681455, 15175163, 35725906]; MED12 (CORUM) [PMID 10235267, 11834832, 14657022, 15175163]; MED13 (CORUM) [PMID 10235267, 11834832, 14576168, 14657022, 15175163]; MED13L (CORUM) [PMID 14576168, 15175163]; MED14 (IntAct/CORUM) [PMID 10235267, 11834832, 14576168, 14657022, 14681455, 15175163 and 1 more]; MED15 (IntAct/CORUM) [PMID 10235267, 11834832, 14576168, 14657022, 14681455, 15175163 and 1 more]; MED16 (IntAct/CORUM) [PMID 14576168, 14657022, 14681455, 15175163, 35725906]; MED17 (IntAct/CORUM) [PMID 10235267, 11834832, 14576168, 14638676, 14657022, 14681455 and 2 more]; MED18 (IntAct/CORUM) [PMID 14576168, 14638676, 14681455, 15175163, 35725906]; MED19 (IntAct/CORUM) [PMID 14576168, 14638676, 14681455, 15175163, 35725906]; MED20 (IntAct/CORUM) [PMID 14576168, 14681455, 15175163, 35725906]; MED21 (IntAct/CORUM) [PMID 11834832, 14576168, 14681455, 15175163, 35725906]; MED22 (IntAct/CORUM) [PMID 14576168, 14638676, 14681455, 15175163, 35725906]; MED23 (IntAct/CORUM) [PMID 10235267, 11834832, 14576168, 14657022, 14681455, 15175163 and 1 more]; MED24 (IntAct/CORUM) [PMID 10235267, 11834832, 14576168, 14681455, 15175163, 35725906]; MED26 (IntAct/CORUM) [PMID 10235267, 11834832, 14576168, 14657022, 14681455, 15175163 and 1 more]; MED27 (IntAct/CORUM) [PMID 14576168, 14681455, 15175163, 35725906]; MED28 (IntAct/CORUM) [PMID 14681455, 15175163, 35725906]; MED29 (IntAct/CORUM) [PMID 14576168, 14638676, 14681455, 15175163, 35725906].
MED25 is in a complex with MED30 (IntAct/CORUM) [PMID 14576168, 14681455, 15175163, 35725906]; MED31 (IntAct/CORUM) [PMID 14576168, 14681455, 15175163, 35725906]; MED4 (IntAct/CORUM) [PMID 10235267, 14576168, 14638676, 14681455, 15175163, 35725906]; MED6 (IntAct/CORUM) [PMID 10235267, 11834832, 14576168, 14657022, 14681455, 15175163 and 1 more]; MED7 (IntAct/CORUM) [PMID 10235267, 11834832, 14576168, 14657022, 14681455, 15175163 and 1 more]; MED8 (IntAct/CORUM) [PMID 10235267, 14576168, 14638676, 14681455, 15175163, 35725906]; MED9 (IntAct/CORUM) [PMID 14681455, 15175163, 35725906]; OPA1 (CORUM) [PMID 14576168].